4-nitrophenol 2-monooxygenase activity
Homo sapiens, Gene Ontology annotations

Catalysis of the reaction: 4-nitrophenol + H+ + NADH + O2 = 4-nitrocatechol + H2O + NAD+.

Identifier: GO:0018601
Parent terms: is a oxidoreductase activity, acting on paired donors, with incorporation or reduction of molecular oxygen, NAD(P)H as one donor, and incorporation of one atom of oxygen
Aspect: molecular function
Evidence codes: IDA direct assay

Genes annotated directly (1):
- CYP2E1 (cytochrome P450 family 2 subfamily E member 1): enables, IDA PMID:9348445
